Macaca nigrescens: curated Gene Ontology annotations
Source: UniProt-GOA
Evidence codes: ISS sequence or structural similarity

NADH dehydrogenase (ubiquinone) activity (molecular function, GO:0008137)
- MT-ND4L (NADH-ubiquinone oxidoreductase chain 4L): enables, ISS

receptor antagonist activity (molecular function, GO:0048019)
- ASIP (Agouti-signaling protein): enables, ISS

type 1 melanocortin receptor binding (molecular function, GO:0070996)
- ASIP: enables, ISS

melanin biosynthetic process (biological process, GO:0042438)
- ASIP: involved in, ISS

negative regulation of adenylate cyclase-activating G protein-coupled receptor signaling pathway (biological process, GO:0106072)
- ASIP: involved in, ISS

extracellular region (cellular component, GO:0005576)
- ASIP: located in, ISS

mitochondrial inner membrane (cellular component, GO:0005743)
- MT-ND4L: located in, ISS

respiratory chain complex I (cellular component, GO:0045271)
- MT-ND4L: part of, ISS
